Organism: Homo sapiens
Source: Harmonizome dataset GeneRIF Biological Term Annotations
Set type: biological term
Association: gene-biological term associations from literature-supported statements describing functions of genes
Measurement: association by literature curation

Genes (472):
PTGDR2, AR, IAPP, CRP, GNRHR, BNIP3, HIP1, NPY2R, APOBEC3H, VEGFA, CCL18, EIF4E, CYP3A4, APAF1, CBLIF, NDRG2, CYCS, BIRC6, TNFRSF14, PRKCD, NUDT5, ZNF496, EN1, SERPINF1, RGS9,
DAB2IP, DRD2, SMAD7, RAP1A, TRPM4, ADAMTS4, HTT, SLC46A1, PRKN, BBC3, XIAP, VASH1, MTNR1B, BID, NGB, TRAF6, ENPP1, CLCN5, TFPI2, RIPK1, E2F1, TDO2, HSPA4, CUBN, HRAS,
NFE4, ACVR1, KCNJ11, PIAS3, CASP1, IKZF1, STUB1, F5, BAX, TPPP, TRD, SGK1, HBB, UVRAG, PSEN1, ENTPD1, TGM2, NOL3, CYP24A1, ADAM15, APOB, CRYGD, ERBB2, PPARG, DCLRE1C,
ENDOG, TLR9, NR3C1, HIP1R, HSPA1A, PTEN, CXCL10, TXNIP, NR4A2, MET, IL1B, PINK1, DERL1, SMO, NOS2, TMEM129, FLOT2, CSF1, MMP17, KCNMA1, VOPP1, CDK9, PDGFRA, DDIT3, TP63,
F2, IFITM3, CD82, DDAH1, PTK6, KRT6B, SERPINE1, BTNL2, CAPN2, BMI1, FOSL1, SMAD4, HLA-DRB1, CDKN1A, PRLR, DHFR, CALB1, NDUFS7, CXCR1, CASP6, TP53, FLOT1, FST, TRG, APOBEC3G,
TP73, MAP2K1, TH, YWHAB, RARA, CALB2, AGER, CTCF, AHR, ABCC1, CANT1, MECP2, TNF, SPG11, TRPV1, JUN, NEWENTRY, RAD1, APEX1, ALAS2, CAPN1, DOK1, PLAUR, CXCL8, PEG10,
CDC42, INS, EIF4EBP1, MAP3K7, DEFB104A, SMARCAL1, ICAM1, CD46, AADAC, PLAU, VWF, TXN, KCNA1, FAS, CPSF4, CDK4, BIN1, DLL4, PROK2, TUBB4A, HTRA2, TNC, EFNB2, GATA6, CASP3,
ACKR3, GABRA1, SLC12A3, FASN, B3GNT8, CD22, AURKA, F12, FCGR3A, CD70, BCL2L11, EP300, MAPK8, MCL1, BCL2L1, ZNF266, CCN2, MAFB, TNFSF10, TRIAP1, IFNA2, SKP2, MVP, DCX, CDK6,
APC, ADAMTS5, MLH1, MAPT, PEX5, TCIRG1, IL18, PPIA, SOS1, TNFSF13B, CFTR, SOD1, CD247, PTPN2, EIF4EBP2, CD86, PAX3, BCHE, ISG20, IFNB1, SERPINB3, HSD11B2, CST3, OPRD1, CCNB1,
HOXB4, STK11, BAD, CTNNB1, SLC1A6, CALCOCO2, PTPN11, SNCA, ALDH1A1, PCSK9, TNNC1, ADORA2A, AKR1C2, DMAP1, LMNA, ADRB2, BRAF, HAVCR2, ADAM3A, NCSTN, CDKN1B, CCK, F2R, CPAP, IRF1,
TLR3, DTNBP1, SDC4, CCNT1, ALOX5, TTR, EEF2K, CD40, CASP8, ESR2, MME, DDX39B, CPB2, GLTP, SCN5A, CCL2, IRF3, SUPT16H, AK2, MDM2, RCHY1, DDX39A, CASP9, ZBTB7A, TRPM2,
APP, DAXX, CALCRL, KAT2B, BCL2, YWHAQ, GHRL, RPA1, GJA5, H3-3A, GRB2, AICDA, DEFB104B, CNR2, FKBP5, F9, BHMT, DDB2, FSTL3, ESR1, PRPH, MLLT10, ARHGEF1, ZC3HAV1, ENPP2,
LPIN1, CFLAR, ATXN2, C3AR1, LGALS7, GSTP1, TEK, MAPK3, POLL, KRT5, AIFM1, GADD45A, HDGF, NFKB1, CLU, PPM1D, GPC4, DNA2, DOK2, DDR1, BAG6, SPDYA, MIP, TIMP1, STAT3,
LMTK3, TRIM5, AQP1, SLC4A1, C9orf72, REG4, PARN, CLIP1, TLR2, LCK, MTOR, STRAP, KRT6A, CCL17, HRG, FHIT, PRP4K, IPO7, CYP3A5, PRELID1, BGN, HOXC9, IL10, GLRA1, PFN1,
PGR, AKT1, SMG1, CHEK2, NQO1, PRL, NFIA, SLC8A1, CCR4, MAPK1, FCGRT, PIK3CA, CREB1, PARP1, NPM3, FGF2, ABCG2, ITGA9, CXCL13, MUC1, RAP1GAP, RYR2, PPP1R1B, RPA2, ASCL1,
RAG2, APOE, F10, MIR19B1, GP9, HLA-DRA, GRAP2, ISG15, PHB1, BSG, LCP2, PML, NLRC5, CYP27B1, SPINK5, CDK1, NF2, CALCA, TNFRSF10B, PTPN6, LHX2, RNASE3, BRAP, CD200R1, ODC1,
SHC1, CHIA, ATRX, B3GNT2, TERF1, KRAS, SERPINA1, ARHGDIB, IL6, FOXP3, DES, MEF2A, ABL1, BDNF, XPO1, PMAIP1, MAPK6, DISC1, ATM, LYZ, NFKBIA, CCL22, STAT1, FBN1, DDX3X,
TOP2B, PRKCZ, KCNH2, TACR1, SELP, TMBIM4, DIABLO, PTGER2, RAC1, PTGER4, CDC14A, MUC4, VKORC1, SOD2, SP100, PLG, TRPV3, SYT2, F7, LRRK2, RANBP2, FGF9, CCL8, SERPINB4, CDKN1C,
SPP1, SERPINA10, IRS2, SLC6A4, RTL10, HSP90AA1, PRDM1, LCN2, F8, KLKB1, WT1, ABCB1, BAK1, BTLA, ANO1, TGFB1, SLCO2B1, HSPB1, EGFR, DCP2, CHAT, PRNP

Gene list: intrinsic
